Relations of Homo sapiens SERPINB1 in curated interaction databases, through Pathway Commons

SERPINB1 interacts with AAR2 (BioGRID) [PMID 28515276]; AHCY (IntAct) [PMID 28877994]; ARHGAP18 (BioGRID) [PMID 35831314]; ATG4A (BioGRID) [PMID 33961781]; CDC42 (BioGRID) [PMID 31478661]; CDK15 (IntAct/BioGRID) [PMID 28514442, 33961781]; CELA3B (BioGRID) [PMID 33961781]; CTTN (IntAct) [PMID 28877994]; DDX19B (IntAct/BioGRID) [PMID 26186194, 28514442]; EBF2 (BioGRID) [PMID 33961781]; EFTUD2 (BioGRID) [PMID 28515276]; EIF4H (BioGRID) [PMID 35831314]; ELANE (BioGRID/HPRD) [PMID 10924364]; ELOA2 (BioGRID) [PMID 33961781]; FAM24B (BioGRID) [PMID 33961781]; FBXO6 (BioGRID) [PMID 22268729]; FSD1 (IntAct/BioGRID) [PMID 26186194, 28514442, 33961781]; GNG8 (BioGRID) [PMID 33961781]; GOT1 (BioGRID) [PMID 33961781]; GTF2B (IntAct/BioGRID) [PMID 26186194, 28514442, 33961781]; HCN1 (BioGRID) [PMID 33961781]; HSPA8 (BioGRID) [PMID 32687490]; HTRA3 (BioGRID) [PMID 33961781]; IQCF1 (IntAct/BioGRID) [PMID 28514442]; ITPA (BioGRID) [PMID 26344197].
SERPINB1 interacts with KLHL11 (BioGRID) [PMID 33961781]; MAP1LC3B (BioGRID) [PMID 33545068]; MB21D2 (BioGRID) [PMID 35831314]; MBD4 (BioGRID) [PMID 33961781]; MCM2 (BioGRID) [PMID 25963833]; METTL14 (BioGRID) [PMID 36597993]; NAPA (IntAct) [PMID 28877994]; NAPG (IntAct) [PMID 28877994]; NFYA (IntAct/BioGRID) [PMID 28514442, 33961781]; NR3C1 (BioGRID) [PMID 31182584]; OR2A4 (BioGRID) [PMID 33961781]; PHGDH (IntAct) [PMID 28877994]; PICALM (BioGRID) [PMID 35831314]; PIH1D1 (BioGRID) [PMID 28515276]; PLEKHA4 (BioGRID) [PMID 31091453]; PLEKHA7 (IntAct) [PMID 28877994]; PPP2R2B (BioGRID) [PMID 33961781]; PRKCE (IntAct/BioGRID) [PMID 31980649]; PRKN (BioGRID) [PMID 35256949, 35509820]; PRTN3 (BioGRID/HPRD) [PMID 7654387, 12114510, 33961781]; PRXL2A (BioGRID) [PMID 33961781]; RAD21 (BioGRID) [PMID 22145905]; RIPPLY3 (BioGRID) [PMID 33961781]; RPN1 (IntAct) [PMID 28877994]; RPRD1B (IntAct) [PMID 28877994].
SERPINB1 interacts with RPSA (IntAct) [PMID 28877994]; RRBP1 (IntAct) [PMID 28877994]; RSPRY1 (IntAct) [PMID 28877994]; SAFB (IntAct) [PMID 28877994]; SDC4 (IntAct) [PMID 28877994]; SEC13 (IntAct) [PMID 28877994]; SEC23A (IntAct) [PMID 28877994]; SEC23B (IntAct) [PMID 28877994]; SEC24C (IntAct) [PMID 28877994]; SEH1L (IntAct) [PMID 28877994]; SEMA7A (IntAct) [PMID 28877994]; SEPHS1 (IntAct) [PMID 28877994]; SEPTIN2 (IntAct) [PMID 28877994]; SEPTIN7 (IntAct) [PMID 28877994]; SERPINB2 (BioGRID) [PMID 35831314]; SERPINH1 (IntAct) [PMID 28877994]; SET (IntAct) [PMID 28877994]; SETD1A (IntAct) [PMID 28877994]; SF1 (IntAct) [PMID 28877994]; SFPQ (IntAct) [PMID 28877994]; SFR1 (BioGRID) [PMID 33961781]; SGF29 (IntAct) [PMID 28877994]; SGTA (IntAct) [PMID 28877994]; SH3GL1 (IntAct) [PMID 28877994]; SH3KBP1 (IntAct) [PMID 28877994].
SERPINB1 interacts with SHKBP1 (IntAct) [PMID 28877994]; SIPA1L3 (IntAct) [PMID 28877994]; SLBP (IntAct) [PMID 28877994]; SMN1 (IntAct) [PMID 28877994]; SMN2 (IntAct) [PMID 28877994]; SMTN (IntAct) [PMID 28877994]; SNRNP70 (IntAct) [PMID 28877994]; SNW1 (IntAct) [PMID 28877994]; SNX9 (IntAct) [PMID 28877994]; SORBS1 (IntAct) [PMID 28877994]; SORBS2 (IntAct) [PMID 28877994]; SOX2 (IntAct/BioGRID) [PMID 26186194, 28514442, 33961781]; SPINT1 (IntAct) [PMID 28877994]; SPTAN1 (IntAct) [PMID 28877994]; SPTBN1 (IntAct) [PMID 28877994]; SQSTM1 (IntAct) [PMID 28877994]; SRC (IntAct) [PMID 28877994]; SRRM2 (IntAct) [PMID 28877994]; SRRT (IntAct/BioGRID) [PMID 28877994, 33961781]; SSR1 (IntAct) [PMID 28877994]; STAP2 (BioGRID) [PMID 35831314]; STK11 (BioGRID) [PMID 33961781]; STOML2 (IntAct) [PMID 28877994]; STON2 (IntAct) [PMID 28877994]; STX17 (BioGRID) [PMID 33961781].
SERPINB1 interacts with TAS2R41 (IntAct/BioGRID) [PMID 28514442]; TAX1BP1 (BioGRID) [PMID 33545068]; TBC1D22B (IntAct/BioGRID) [PMID 28514442, 33961781]; TES (BioGRID) [PMID 26344197]; TIFAB (IntAct) [PMID 32101751]; TRAPPC4 (BioGRID) [PMID 26344197]; UQCRH (IntAct/BioGRID) [PMID 28514442]; VCP (BioGRID) [PMID 35562734]; XPO1 (BioGRID) [PMID 22833565]; ZIC1 (IntAct/BioGRID) [PMID 28514442, 33961781].